Organism: Drosophila melanogaster
Source: FlyBase phenotype annotations (phenotypic class, or the anatomical structure affected)
Aspect: phenotypic class

Genes whose perturbation gives this phenotype (18):
- bam (bag of marbles): bam<hs.PO> (adult stage, female) PMID:27729408
- Dark (Death-associated APAF1-related killer): Dark<k11502> PMID:12689597
- Dredd (Death related ced-3/Nedd2-like caspase): Dredd<D55> PMID:11703941
- Drice (Death related ICE-like caspase): Drice<Δ1> PMID:16887831
- E(Pc) (Enhancer of Polycomb): E(Pc)<1> (dominant) PMID:16452150
- E2f1 (E2F transcription factor 1): E2f1<unspecified> (maternal effect) PMID:12689597
- esc (extra sexcombs): esc<6> (dominant) PMID:16452150
- grp (grapes): grp<unspecified> PMID:15723794
- hid (head involution defective): hid<05014> (oogenesis, oogenesis) PMID:31391501
- Hus1-like (Hus1-like): Hus1-like<37> PMID:17327271
- imd (immune deficiency): imd<1> PMID:11703941
- lok (loki): lok<p6> (adult stage, female) PMID:27729408; lok<KD> (adult stage, female) PMID:27729408; lok<p6> (oogenesis, oogenesis) PMID:31391501
- mei-41 (meiotic 41): mei-41<D3> PMID:17327271; mei-41<D5> PMID:12689597
- p53 (p53): p53<5A-1-4> (oogenesis, oogenesis) PMID:35023826; p53<E4> (oogenesis, oogenesis) PMID:31391501; p53<A2.3> (oogenesis, oogenesis) PMID:35023826; 1 more
- PolZ1 (DNA polymerase zeta subunit 1): PolZ1<A1> PMID:2105463
- rar1 (radiation-resistant on 1): rar1<1>
- Tfb5 (Transcription factor B5): Tfb5<C.Hsp83.Tag:polyHis> PMID:19008953; Tfb5<Hsp83.PAF> PMID:19008953
- Tspo (Translocator protein): Tspo<EY00814> PMID:24977274

Phenotype: radiation resistant
Phenotype that is a decreased tendency for radiation exposure to cause toxic effects.
Identifier: FBcv:0000441
Parent terms: is a phenotype
